protein-N-terminal asparagine amidohydrolase activity
Homo sapiens, Gene Ontology annotations

Catalysis of the reaction: N-terminal L-asparaginyl-[protein] + H+ + H2O = N-terminal L-aspartyl-[protein] + NH4+. This reaction is the deamidation of an N-terminal asparagine residue in a peptide or protein.

Identifier: GO:0008418
Parent terms: is a protein asparagine deamidase activity
Aspect: molecular function
Evidence codes: IBA biological aspect of ancestor; IDA direct assay; IEA electronic annotation

Genes annotated directly (2):
- NTAN1 (N-terminal asparagine amidase): enables, IDA PMID:21375249; IEA; IBA
- NTAQ1 (N-terminal glutamine amidase 1): enables, IEA
